# positive regulation of granulocyte differentiation

Organism: Canis lupus familiaris
Source: Gene Ontology annotations
Aspect: biological process
Evidence codes: IEA electronic annotation

Any process that activates or increases the frequency, rate or extent of granulocyte differentiation.

Genes annotated directly (3):
- RUNX1 (RUNX family transcription factor 1): involved in, IEA
- LEF1 (lymphoid enhancer binding factor 1): involved in, IEA
- HCLS1 (hematopoietic cell-specific Lyn substrate 1): involved in, IEA

Further genes annotated to more specific terms (1):
- EVI2B (ecotropic viral integration site 2B)

Identifier: GO:0030854
Synonyms: up regulation of granulocyte differentiation; up-regulation of granulocyte differentiation; upregulation of granulocyte differentiation
Parent terms: is a positive regulation of myeloid leukocyte differentiation; is a regulation of granulocyte differentiation
Regulates: positively regulates granulocyte differentiation
Child terms with annotated genes: positive regulation of neutrophil differentiation (1)
